Organism: Homo sapiens
Source: ChEA3 tissue library, endocrine glands
Content: genes co-expressed with the factor in samples of this tissue

Co-expressed genes (300):
LCORL, RLF, TMEM38B, ZNF654, ELL, CCNT1, POLR3D, ZNF35, GEM, ZNF670, ADNP2, GAS2L3, NEMP1, FUBP1, HMGB1P14, RP11-393I2.2, ZNF143, ZBTB11, RBM15, KPNA4, CTD-2540L5.9, C5orf34, ARL5B, NUP58, RP11-737O24.3,
TEX10, NUFIP2, SRFBP1, MTND5P26, CELF1, SIRT1, RBM27, RP11-392O18.2, PUM1, OVGP1, CBX5P1, MYSM1, KYAT1, TOP3A, RP11-18B3.2, ZNF878, SENP1, CBL, ADAM20, MFAP3, NEU1, PPP2R2A, ZNF281, RASAL2, SCML1,
RP11-529H22.1, MTND4P32, MARK2P8, SEC61A2, SCYL2, RPL21P121, RP11-767N6.2, ZNF322P1, MXD1, UBR4, SDCBP, B3GNT5, PI4K2A, DLX2, MIMS1, TMPRSS15, PPP1R15A, MED1, TOR1B, SRP72P2, WDR49, LAMP2, ALKBH1, M6PR, CTBP2P8,
MAP3K19, ELK1, SLC3A2, ZSWIM4, RP11-156P1.2, RP11-575G13.2, TAF9, COX6A1P2, TUFT1, HEXB, PLAGL2, CHD1, RP4-814D15.1, ETF1, USP36, AGFG1, SAMD8, RELT, ADAM21, CCDC93, RPL7AP65, ZNF695, UTP20, TRPM7, NOC3L,
ZNF473, NUP153, RNF114, SOCS4, RAB8B, SNAPC1, ATG14, CTNS, RBM24, ZFYVE26, OCLM, HECTD2, KLHL11, TCF24, RCOR1, KIF24, SLC7A5P1, RBBP5, PLD6, FBXO28, ANKRD17, GNG12, LIN54, RP11-507K12.1, PPT1,
RP11-45M22.4, C4orf46, ZNF887P, MOB1A, CLTC, ATP6V0D1, LRRC8E, ZNF441, DIAPH3, TXLNG, RPL12P24, ZFYVE1, HIF1A, DDX6, SHOX2, CTD-2410N18.5, ZNF207, TMBIM6, MTCYBP32, SLC35A2, SNX8, DMRTA1, CKS1BP3, QSOX2, MAGEA3,
RALGAPA1P1, SLC7A5P2, EAF1, DYRK3, CDK5R1, YES1, RBM19, GLA, PTAR1, RBM12, TAF5, UBXN7, DOHH, MTATP6P19, FOXN2, TET3, PVR, TATDN1P1, RP11-235P11.1, TAF4B, GAD2, GCNT7, MAFG, LY96, TRPC4,
NXT2, ZBTB6, CDK2, RP11-635N19.2, HEATR1, FERP1, POU5F1P4, FAM53C, PLEKHF2, ZNF292, ATAD2, MEX3C, NFKBIB, ATP6V1B2, ZBTB34, RP11-201O14.1, LSMEM1, AL365181.1, MAGEA2, HRH1, WDR47, RPS26P6, TRMT61A, AC007919.18, RP11-1070B7.3,
GAPVD1, ZNF317, ZSWIM6, ZNF800, ILRUN, TFAP2E, RP11-544O24.2, TICRR, CHRM4, GPR3, SBNO1, UBQLN1, PEA15, ADCY10, VPS18, ZBED6, PAQR3, ENTPD7, DNA2, MTCO3P19, SLC19A2, TNFSF9, RBL1, AC007279.2, CLDND1,
RRAGD, PAICSP1, EIF5A2, ULBP3, AC092641.2, FANCB, EYA3, GNA13, PPP1R15B, CABLES2, RNGTT, CCDC18, AC009022.1, RBM48P1, MIPEPP1, OSTM1, RLIM, TAF2, HASPIN, SMCR8, AC004945.1, ARL8B, TMED7-TICAM2, HBS1L, MEX3B,
DNTTIP2, VPS26C, IFRD1, TBC1D22B, THAP1, HUS1, NFIL3, ZNF823, LEMD3, ZNF805, AC006486.9, RP11-14I17.1, RP11-456P18.2, URB2, PTBP3, SGPP1, NCR3LG1, ODC1, CDKN2AIP, RRAGC, MAGEA2B, RP11-18B3.3, TUT7, OSBPL8, RP11-30L15.4,
RAD17P2, RB1CC1, E2F1, CBARP, RPRD1B, RRN3, CTD-2269E23.2, AOC2, ZBTB21, ZNF367, SKIL, DIP2B, RPL23AP30, NPAT, RP11-536L3.4, AC002075.3, TSC1, ZNF700, AP5Z1, FEM1C, WNT16, TRIM9, RP11-397P13.6, YWHAG, RP11-123N4.4

Transcription factor: ZSCAN20 (zinc finger and SCAN domain containing 20)
